Disease: Constipation
Species: Homo sapiens
Database: DisGeNET, curated associations
UMLS: C0009806
Class: Sign or Symptom

Associated genes (7):
- THRA (thyroid hormone receptor alpha): score 0.40; GENOMICS_ENGLAND; 1 papers
- OPRM1 (opioid receptor mu 1): score 0.34; CTD; 1 papers
- GCG (glucagon): score 0.31; CTD; 1 papers
- POMC (proopiomelanocortin): score 0.31; CTD; 1 papers
- PON1 (paraoxonase 1): score 0.30; CTD; 1 papers
- MED13 (mediator complex subunit 13): score 0.30; GENOMICS_ENGLAND; 1 papers
- GPBAR1 (G protein-coupled bile acid receptor 1): score 0.30; CTD; 1 papers
